HIPK2
Homo sapiens, Harmonizome dataset KEA Substrates of Kinases

homeodomain interacting protein kinase 2. This gene encodes a conserved serine/threonine kinase that is a member of the homeodomain-interacting protein kinase family. The encoded protein interacts with homeodomain transcription factors and many other transcription factors such as p53, and can function as both a corepressor and a coactivator depending on the transcription factor and its subcellular localization. Multiple transcript variants encoding different isoforms have been found for this gene. [provided by RefSeq, Nov 2011] (NCBI Entrez Gene Database, 28996)

Link: http://www.ncbi.nlm.nih.gov/gene/28996
Set type: kinase
Association: substrate-kinase associations from low-throughput or high-throughput phosphoproteomics data
Measurement: association by data aggregation

Genes (20):
- BTRC (beta-transducin repeat containing E3 ubiquitin protein ligase)
- CBX4 (chromobox 4)
- CDKN1B (cyclin dependent kinase inhibitor 1B)
- CREB1 (cAMP responsive element binding protein 1)
- CTBP1 (C-terminal binding protein 1)
- CTBP2 (C-terminal binding protein 2)
- CUL1 (cullin 1)
- EP300 (EP300 lysine acetyltransferase)
- FBXW7 (F-box and WD repeat domain containing 7)
- HMGA1 (high mobility group AT-hook 1)
- KAT2B (lysine acetyltransferase 2B)
- MECP2 (methyl-CpG binding protein 2)
- PAX6 (paired box 6)
- PDX1 (pancreatic and duodenal homeobox 1)
- PML (PML nuclear body scaffold)
- RUNX1 (RUNX family transcription factor 1)
- SIAH2 (siah E3 ubiquitin protein ligase 2)
- STAT3 (signal transducer and activator of transcription 3)
- TP53 (tumor protein p53)
- ZBTB4 (zinc finger and BTB domain containing 4)
